Organism: Homo sapiens
Source: Harmonizome dataset GO Biological Process Annotations 2023
Set type: biological process
Association: gene-biological process associations from curated gene annotations
Measurement: association by literature curation

Genes (37):
ACE ACE2 ADCY6 ADORA2B AGT AGTR1 AGTR2 BDKRB2 CPS1 CRP ECE1 EDN1 EDN2 EDN3 EDNRA EDNRB F2RL1 GCLC GCLM GPER1 HTR2B INS ITGB1BP1 KCNMB2 KCNMB4
KEL KLF2 KNG1 NOS1 NOS3 NPPB NPR1 PER2 ROCK1 ROCK2 SCPEP1 SERPINF2

Set: blood vessel diameter maintenance
Link: http://amigo.geneontology.org/amigo/term/GO_0097746
